proteasome-mediated ubiquitin-dependent protein catabolic process (GO:0043161) (part 1 of 2)
Homo sapiens, miEAA, GO Annotations indirect mature

microRNAs (1814):
hsa-let-7a-2-3p, hsa-let-7a-3p, hsa-let-7a-5p, hsa-let-7b-3p, hsa-let-7b-5p, hsa-let-7c-3p, hsa-let-7c-5p, hsa-let-7d-5p, hsa-let-7e-5p, hsa-let-7f-1-3p, hsa-let-7f-2-3p, hsa-let-7f-5p, hsa-let-7g-3p, hsa-let-7g-5p, hsa-let-7i-5p, hsa-miR-1-3p, hsa-miR-100-3p, hsa-miR-100-5p, hsa-miR-101-3p, hsa-miR-101-5p, hsa-miR-103a-2-5p, hsa-miR-103a-3p, hsa-miR-106a-3p, hsa-miR-106a-5p, hsa-miR-106b-3p,
hsa-miR-106b-5p, hsa-miR-107, hsa-miR-10a-3p, hsa-miR-10a-5p, hsa-miR-10b-3p, hsa-miR-10b-5p, hsa-miR-1178-3p, hsa-miR-1178-5p, hsa-miR-1180-3p, hsa-miR-1182, hsa-miR-1183, hsa-miR-1184, hsa-miR-1185-1-3p, hsa-miR-1185-2-3p, hsa-miR-1193, hsa-miR-1197, hsa-miR-1200, hsa-miR-1205, hsa-miR-1206, hsa-miR-1207-5p, hsa-miR-1208, hsa-miR-122-5p, hsa-miR-1224-3p, hsa-miR-1224-5p, hsa-miR-1225-3p,
hsa-miR-1225-5p, hsa-miR-1226-3p, hsa-miR-1226-5p, hsa-miR-1227-3p, hsa-miR-1228-3p, hsa-miR-1228-5p, hsa-miR-1229-3p, hsa-miR-1229-5p, hsa-miR-122b-3p, hsa-miR-122b-5p, hsa-miR-1231, hsa-miR-1233-3p, hsa-miR-1233-5p, hsa-miR-1234-3p, hsa-miR-1236-3p, hsa-miR-1237-3p, hsa-miR-1237-5p, hsa-miR-1238-3p, hsa-miR-1238-5p, hsa-miR-124-3p, hsa-miR-124-5p, hsa-miR-1243, hsa-miR-1244, hsa-miR-1245b-3p, hsa-miR-1246,
hsa-miR-1247-3p, hsa-miR-1248, hsa-miR-1249-5p, hsa-miR-1250-3p, hsa-miR-1251-3p, hsa-miR-1252-3p, hsa-miR-1252-5p, hsa-miR-1253, hsa-miR-1255a, hsa-miR-1255b-2-3p, hsa-miR-1255b-5p, hsa-miR-1256, hsa-miR-1257, hsa-miR-1258, hsa-miR-125a-3p, hsa-miR-125b-2-3p, hsa-miR-125b-5p, hsa-miR-126-3p, hsa-miR-1261, hsa-miR-1262, hsa-miR-1263, hsa-miR-1264, hsa-miR-1265, hsa-miR-1266-3p, hsa-miR-1268a,
hsa-miR-1268b, hsa-miR-127-5p, hsa-miR-1270, hsa-miR-1271-3p, hsa-miR-1271-5p, hsa-miR-1272, hsa-miR-1273h-5p, hsa-miR-1276, hsa-miR-1277-5p, hsa-miR-1278, hsa-miR-128-3p, hsa-miR-1281, hsa-miR-1283, hsa-miR-1285-3p, hsa-miR-1285-5p, hsa-miR-1286, hsa-miR-1287-5p, hsa-miR-1288-5p, hsa-miR-1289, hsa-miR-129-1-3p, hsa-miR-129-5p, hsa-miR-1290, hsa-miR-1293, hsa-miR-1294, hsa-miR-1295a,
hsa-miR-1296-3p, hsa-miR-1296-5p, hsa-miR-1297, hsa-miR-1298-3p, hsa-miR-1299, hsa-miR-1301-3p, hsa-miR-1301-5p, hsa-miR-1302, hsa-miR-1303, hsa-miR-1304-3p, hsa-miR-1304-5p, hsa-miR-1305, hsa-miR-1306-5p, hsa-miR-1307-3p, hsa-miR-130a-3p, hsa-miR-130b-3p, hsa-miR-130b-5p, hsa-miR-132-3p, hsa-miR-132-5p, hsa-miR-1321, hsa-miR-1322, hsa-miR-1323, hsa-miR-1324, hsa-miR-133a-3p, hsa-miR-133a-5p,
hsa-miR-133b, hsa-miR-134-3p, hsa-miR-134-5p, hsa-miR-1343-3p, hsa-miR-1343-5p, hsa-miR-135a-3p, hsa-miR-135a-5p, hsa-miR-135b-5p, hsa-miR-136-5p, hsa-miR-137-3p, hsa-miR-138-1-3p, hsa-miR-138-2-3p, hsa-miR-138-5p, hsa-miR-139-3p, hsa-miR-140-3p, hsa-miR-140-5p, hsa-miR-141-3p, hsa-miR-141-5p, hsa-miR-142-3p, hsa-miR-142-5p, hsa-miR-143-3p, hsa-miR-143-5p, hsa-miR-144-3p, hsa-miR-144-5p, hsa-miR-145-5p,
hsa-miR-1468-3p, hsa-miR-146a-5p, hsa-miR-146b-5p, hsa-miR-1470, hsa-miR-147a, hsa-miR-148a-3p, hsa-miR-148a-5p, hsa-miR-148b-3p, hsa-miR-148b-5p, hsa-miR-149-3p, hsa-miR-149-5p, hsa-miR-150-3p, hsa-miR-150-5p, hsa-miR-151a-3p, hsa-miR-151a-5p, hsa-miR-152-3p, hsa-miR-153-3p, hsa-miR-153-5p, hsa-miR-1537-5p, hsa-miR-154-3p, hsa-miR-155-3p, hsa-miR-155-5p, hsa-miR-1587, hsa-miR-15a-3p, hsa-miR-15a-5p,
hsa-miR-15b-5p, hsa-miR-16-1-3p, hsa-miR-16-2-3p, hsa-miR-16-5p, hsa-miR-17-3p, hsa-miR-17-5p, hsa-miR-181a-2-3p, hsa-miR-181a-5p, hsa-miR-181b-2-3p, hsa-miR-181b-3p, hsa-miR-181b-5p, hsa-miR-181c-3p, hsa-miR-181c-5p, hsa-miR-181d-3p, hsa-miR-181d-5p, hsa-miR-182-3p, hsa-miR-182-5p, hsa-miR-1825, hsa-miR-1827, hsa-miR-183-3p, hsa-miR-183-5p, hsa-miR-185-3p, hsa-miR-185-5p, hsa-miR-186-3p, hsa-miR-186-5p,
hsa-miR-187-5p, hsa-miR-188-3p, hsa-miR-188-5p, hsa-miR-18a-3p, hsa-miR-18a-5p, hsa-miR-18b-5p, hsa-miR-1909-3p, hsa-miR-1909-5p, hsa-miR-190a-3p, hsa-miR-191-5p, hsa-miR-1910-3p, hsa-miR-1910-5p, hsa-miR-1911-5p, hsa-miR-1914-3p, hsa-miR-1914-5p, hsa-miR-1915-3p, hsa-miR-192-3p, hsa-miR-192-5p, hsa-miR-193a-3p, hsa-miR-193b-3p, hsa-miR-193b-5p, hsa-miR-194-3p, hsa-miR-194-5p, hsa-miR-195-3p, hsa-miR-195-5p,
hsa-miR-196a-3p, hsa-miR-196a-5p, hsa-miR-197-3p, hsa-miR-197-5p, hsa-miR-1972, hsa-miR-1976, hsa-miR-199a-3p, hsa-miR-199a-5p, hsa-miR-199b-3p, hsa-miR-199b-5p, hsa-miR-19a-3p, hsa-miR-19a-5p, hsa-miR-19b-1-5p, hsa-miR-19b-2-5p, hsa-miR-19b-3p, hsa-miR-200a-3p, hsa-miR-200a-5p, hsa-miR-200b-3p, hsa-miR-200c-3p, hsa-miR-200c-5p, hsa-miR-202-3p, hsa-miR-202-5p, hsa-miR-203a-3p, hsa-miR-203b-3p, hsa-miR-204-3p,
hsa-miR-204-5p, hsa-miR-205-3p, hsa-miR-2052, hsa-miR-2054, hsa-miR-206, hsa-miR-208a-3p, hsa-miR-208b-3p, hsa-miR-20a-3p, hsa-miR-20a-5p, hsa-miR-20b-3p, hsa-miR-20b-5p, hsa-miR-21-3p, hsa-miR-21-5p, hsa-miR-210-3p, hsa-miR-211-5p, hsa-miR-2110, hsa-miR-2113, hsa-miR-2115-3p, hsa-miR-2115-5p, hsa-miR-2116-3p, hsa-miR-2116-5p, hsa-miR-212-3p, hsa-miR-212-5p, hsa-miR-214-3p, hsa-miR-214-5p,
hsa-miR-215-3p, hsa-miR-215-5p, hsa-miR-216a-3p, hsa-miR-216a-5p, hsa-miR-216b-3p, hsa-miR-216b-5p, hsa-miR-217-5p, hsa-miR-218-1-3p, hsa-miR-218-2-3p, hsa-miR-218-5p, hsa-miR-219a-2-3p, hsa-miR-219a-5p, hsa-miR-219b-5p, hsa-miR-22-3p, hsa-miR-22-5p, hsa-miR-221-3p, hsa-miR-222-3p, hsa-miR-222-5p, hsa-miR-223-3p, hsa-miR-223-5p, hsa-miR-224-3p, hsa-miR-224-5p, hsa-miR-2276-3p, hsa-miR-2276-5p, hsa-miR-2278,
hsa-miR-2355-3p, hsa-miR-2355-5p, hsa-miR-2392, hsa-miR-23a-3p, hsa-miR-23a-5p, hsa-miR-23b-3p, hsa-miR-23b-5p, hsa-miR-24-3p, hsa-miR-2467-3p, hsa-miR-25-3p, hsa-miR-25-5p, hsa-miR-2681-5p, hsa-miR-2682-3p, hsa-miR-2682-5p, hsa-miR-26a-1-3p, hsa-miR-26a-5p, hsa-miR-26b-3p, hsa-miR-26b-5p, hsa-miR-27a-3p, hsa-miR-27a-5p, hsa-miR-27b-3p, hsa-miR-27b-5p, hsa-miR-28-3p, hsa-miR-296-3p, hsa-miR-296-5p,
hsa-miR-297, hsa-miR-299-5p, hsa-miR-29a-3p, hsa-miR-29a-5p, hsa-miR-29b-1-5p, hsa-miR-29b-2-5p, hsa-miR-29b-3p, hsa-miR-29c-3p, hsa-miR-29c-5p, hsa-miR-300, hsa-miR-301a-3p, hsa-miR-301b-3p, hsa-miR-302a-3p, hsa-miR-302a-5p, hsa-miR-302b-3p, hsa-miR-302b-5p, hsa-miR-302c-3p, hsa-miR-302c-5p, hsa-miR-302d-3p, hsa-miR-302d-5p, hsa-miR-302e, hsa-miR-302f, hsa-miR-3064-5p, hsa-miR-3065-3p, hsa-miR-3074-3p,
hsa-miR-3074-5p, hsa-miR-30a-3p, hsa-miR-30a-5p, hsa-miR-30b-3p, hsa-miR-30b-5p, hsa-miR-30c-1-3p, hsa-miR-30c-2-3p, hsa-miR-30c-5p, hsa-miR-30d-3p, hsa-miR-30d-5p, hsa-miR-30e-3p, hsa-miR-30e-5p, hsa-miR-31-3p, hsa-miR-3115, hsa-miR-3117-3p, hsa-miR-3117-5p, hsa-miR-3118, hsa-miR-3120-3p, hsa-miR-3120-5p, hsa-miR-3121-3p, hsa-miR-3121-5p, hsa-miR-3122, hsa-miR-3123, hsa-miR-3124-3p, hsa-miR-3125,
hsa-miR-3126-5p, hsa-miR-3127-3p, hsa-miR-3128, hsa-miR-3129-3p, hsa-miR-3129-5p, hsa-miR-3132, hsa-miR-3133, hsa-miR-3135a, hsa-miR-3135b, hsa-miR-3136-3p, hsa-miR-3136-5p, hsa-miR-3138, hsa-miR-3140-3p, hsa-miR-3140-5p, hsa-miR-3141, hsa-miR-3143, hsa-miR-3144-3p, hsa-miR-3144-5p, hsa-miR-3145-5p, hsa-miR-3148, hsa-miR-3149, hsa-miR-3150a-3p, hsa-miR-3150b-3p, hsa-miR-3151-5p, hsa-miR-3152-5p,
hsa-miR-3153, hsa-miR-3154, hsa-miR-3155a, hsa-miR-3155b, hsa-miR-3156-5p, hsa-miR-3157-3p, hsa-miR-3157-5p, hsa-miR-3158-3p, hsa-miR-3158-5p, hsa-miR-3159, hsa-miR-3160-3p, hsa-miR-3160-5p, hsa-miR-3161, hsa-miR-3162-3p, hsa-miR-3163, hsa-miR-3165, hsa-miR-3166, hsa-miR-3169, hsa-miR-3170, hsa-miR-3173-3p, hsa-miR-3174, hsa-miR-3175, hsa-miR-3177-5p, hsa-miR-3179, hsa-miR-3180,
hsa-miR-3180-3p, hsa-miR-3180-5p, hsa-miR-3181, hsa-miR-3182, hsa-miR-3183, hsa-miR-3184-3p, hsa-miR-3184-5p, hsa-miR-3185, hsa-miR-3187-3p, hsa-miR-3187-5p, hsa-miR-3188, hsa-miR-3189-3p, hsa-miR-3190-3p, hsa-miR-3190-5p, hsa-miR-3191-3p, hsa-miR-3191-5p, hsa-miR-3192-5p, hsa-miR-3194-3p, hsa-miR-3194-5p, hsa-miR-3196, hsa-miR-3197, hsa-miR-3198, hsa-miR-32-5p, hsa-miR-3200-3p, hsa-miR-3200-5p,
hsa-miR-3202, hsa-miR-320a-3p, hsa-miR-320c, hsa-miR-320e, hsa-miR-323a-3p, hsa-miR-323a-5p, hsa-miR-324-3p, hsa-miR-324-5p, hsa-miR-326, hsa-miR-328-5p, hsa-miR-329-3p, hsa-miR-329-5p, hsa-miR-330-3p, hsa-miR-330-5p, hsa-miR-331-3p, hsa-miR-331-5p, hsa-miR-335-3p, hsa-miR-335-5p, hsa-miR-337-5p, hsa-miR-338-5p, hsa-miR-339-5p, hsa-miR-33a-3p, hsa-miR-33a-5p, hsa-miR-33b-3p, hsa-miR-33b-5p,
hsa-miR-340-3p, hsa-miR-340-5p, hsa-miR-342-3p, hsa-miR-342-5p, hsa-miR-345-3p, hsa-miR-346, hsa-miR-34a-3p, hsa-miR-34a-5p, hsa-miR-34b-5p, hsa-miR-34c-3p, hsa-miR-34c-5p, hsa-miR-3529-3p, hsa-miR-3529-5p, hsa-miR-3605-3p, hsa-miR-3605-5p, hsa-miR-3606-3p, hsa-miR-3606-5p, hsa-miR-3609, hsa-miR-361-3p, hsa-miR-361-5p, hsa-miR-3611, hsa-miR-3612, hsa-miR-3613-3p, hsa-miR-3613-5p, hsa-miR-3614-5p,
hsa-miR-3616-3p, hsa-miR-3616-5p, hsa-miR-3617-5p, hsa-miR-3619-3p, hsa-miR-3619-5p, hsa-miR-362-3p, hsa-miR-3620-3p, hsa-miR-3620-5p, hsa-miR-3622a-3p, hsa-miR-3622a-5p, hsa-miR-3622b-3p, hsa-miR-3622b-5p, hsa-miR-363-3p, hsa-miR-363-5p, hsa-miR-3646, hsa-miR-3648, hsa-miR-3650, hsa-miR-3652, hsa-miR-3655, hsa-miR-3658, hsa-miR-3659, hsa-miR-3661, hsa-miR-3662, hsa-miR-3663-3p, hsa-miR-3663-5p,
hsa-miR-3664-3p, hsa-miR-3664-5p, hsa-miR-3665, hsa-miR-3666, hsa-miR-3667-3p, hsa-miR-3667-5p, hsa-miR-3668, hsa-miR-367-3p, hsa-miR-3670, hsa-miR-3671, hsa-miR-3672, hsa-miR-3674, hsa-miR-3675-3p, hsa-miR-3678-3p, hsa-miR-3679-3p, hsa-miR-3680-3p, hsa-miR-3681-3p, hsa-miR-3681-5p, hsa-miR-3682-3p, hsa-miR-3682-5p, hsa-miR-3685, hsa-miR-3686, hsa-miR-3688-3p, hsa-miR-3688-5p, hsa-miR-3689a-3p,
hsa-miR-3689a-5p, hsa-miR-3689b-3p, hsa-miR-3689b-5p, hsa-miR-3689c, hsa-miR-3689d, hsa-miR-3689e, hsa-miR-3689f, hsa-miR-369-3p, hsa-miR-3691-5p, hsa-miR-3692-3p, hsa-miR-370-3p, hsa-miR-3713, hsa-miR-3714, hsa-miR-371a-5p, hsa-miR-371b-5p, hsa-miR-372-3p, hsa-miR-372-5p, hsa-miR-373-3p, hsa-miR-373-5p, hsa-miR-374a-3p, hsa-miR-374a-5p, hsa-miR-374b-3p, hsa-miR-374b-5p, hsa-miR-374c-3p, hsa-miR-374c-5p,
hsa-miR-375-3p, hsa-miR-376a-2-5p, hsa-miR-376a-3p, hsa-miR-376a-5p, hsa-miR-376b-3p, hsa-miR-376b-5p, hsa-miR-376c-3p, hsa-miR-376c-5p, hsa-miR-377-3p, hsa-miR-377-5p, hsa-miR-378a-3p, hsa-miR-378a-5p, hsa-miR-378j, hsa-miR-379-3p, hsa-miR-379-5p, hsa-miR-380-3p, hsa-miR-380-5p, hsa-miR-381-3p, hsa-miR-382-3p, hsa-miR-382-5p, hsa-miR-383-3p, hsa-miR-383-5p, hsa-miR-384, hsa-miR-3908, hsa-miR-3909,
hsa-miR-3910, hsa-miR-3913-3p, hsa-miR-3913-5p, hsa-miR-3915, hsa-miR-3916, hsa-miR-3919, hsa-miR-3920, hsa-miR-3924, hsa-miR-3925-3p, hsa-miR-3925-5p, hsa-miR-3926, hsa-miR-3927-3p, hsa-miR-3928-5p, hsa-miR-3929, hsa-miR-3934-3p, hsa-miR-3934-5p, hsa-miR-3935, hsa-miR-3936, hsa-miR-3938, hsa-miR-3941, hsa-miR-3942-3p, hsa-miR-3942-5p, hsa-miR-3944-5p, hsa-miR-3973, hsa-miR-3974,
hsa-miR-3975, hsa-miR-3976, hsa-miR-3978, hsa-miR-409-3p, hsa-miR-409-5p, hsa-miR-410-3p, hsa-miR-411-3p, hsa-miR-411-5p, hsa-miR-412-3p, hsa-miR-421, hsa-miR-423-3p, hsa-miR-423-5p, hsa-miR-424-5p, hsa-miR-425-3p, hsa-miR-425-5p, hsa-miR-4252, hsa-miR-4254, hsa-miR-4255, hsa-miR-4257, hsa-miR-4259, hsa-miR-4260, hsa-miR-4262, hsa-miR-4265, hsa-miR-4266, hsa-miR-4268,
hsa-miR-4269, hsa-miR-4271, hsa-miR-4272, hsa-miR-4273, hsa-miR-4274, hsa-miR-4275, hsa-miR-4277, hsa-miR-4279, hsa-miR-4280, hsa-miR-4281, hsa-miR-4282, hsa-miR-4284, hsa-miR-4286, hsa-miR-4287, hsa-miR-429, hsa-miR-4290, hsa-miR-4291, hsa-miR-4292, hsa-miR-4294, hsa-miR-4295, hsa-miR-4296, hsa-miR-4297, hsa-miR-4298, hsa-miR-4300, hsa-miR-4301,
hsa-miR-4302, hsa-miR-4305, hsa-miR-4306, hsa-miR-4307, hsa-miR-4308, hsa-miR-4309, hsa-miR-431-5p, hsa-miR-4310, hsa-miR-4311, hsa-miR-4314, hsa-miR-4318, hsa-miR-432-3p, hsa-miR-432-5p, hsa-miR-4320, hsa-miR-4322, hsa-miR-4324, hsa-miR-4325, hsa-miR-4326, hsa-miR-4327, hsa-miR-4328, hsa-miR-4330, hsa-miR-4418, hsa-miR-4420, hsa-miR-4421, hsa-miR-4422,
hsa-miR-4423-3p, hsa-miR-4423-5p, hsa-miR-4425, hsa-miR-4426, hsa-miR-4427, hsa-miR-4428, hsa-miR-4430, hsa-miR-4432, hsa-miR-4433a-3p, hsa-miR-4433a-5p, hsa-miR-4433b-3p, hsa-miR-4433b-5p, hsa-miR-4434, hsa-miR-4435, hsa-miR-4436b-5p, hsa-miR-4438, hsa-miR-4439, hsa-miR-4442, hsa-miR-4443, hsa-miR-4446-3p, hsa-miR-4446-5p, hsa-miR-4448, hsa-miR-4450, hsa-miR-4451, hsa-miR-4452,
hsa-miR-4453, hsa-miR-4454, hsa-miR-4455, hsa-miR-4457, hsa-miR-4458, hsa-miR-4463, hsa-miR-4465, hsa-miR-4468, hsa-miR-4469, hsa-miR-4470, hsa-miR-4473, hsa-miR-4474-3p, hsa-miR-4474-5p, hsa-miR-4475, hsa-miR-4476, hsa-miR-4477a, hsa-miR-4477b, hsa-miR-4478, hsa-miR-4481, hsa-miR-4482-3p, hsa-miR-4483, hsa-miR-4485-3p, hsa-miR-4485-5p, hsa-miR-4486, hsa-miR-4487,
hsa-miR-4488, hsa-miR-4491, hsa-miR-4492, hsa-miR-4494, hsa-miR-4495, hsa-miR-4496, hsa-miR-4497, hsa-miR-4498, hsa-miR-4499, hsa-miR-449a, hsa-miR-449b-3p, hsa-miR-449b-5p, hsa-miR-449c-5p, hsa-miR-4500, hsa-miR-4501, hsa-miR-4503, hsa-miR-4504, hsa-miR-4505, hsa-miR-4509, hsa-miR-450a-1-3p, hsa-miR-450a-2-3p, hsa-miR-450a-5p, hsa-miR-450b-3p, hsa-miR-450b-5p, hsa-miR-4510,
hsa-miR-4513, hsa-miR-4514, hsa-miR-4516, hsa-miR-4517, hsa-miR-4519, hsa-miR-451b, hsa-miR-452-3p, hsa-miR-452-5p, hsa-miR-4520-3p, hsa-miR-4521, hsa-miR-4522, hsa-miR-4523, hsa-miR-4524a-3p, hsa-miR-4524a-5p, hsa-miR-4524b-3p, hsa-miR-4524b-5p, hsa-miR-4528, hsa-miR-4529-5p, hsa-miR-4531, hsa-miR-4533, hsa-miR-4534, hsa-miR-4536-5p, hsa-miR-4537, hsa-miR-4538, hsa-miR-454-3p,
hsa-miR-4540, hsa-miR-455-3p, hsa-miR-455-5p, hsa-miR-4632-3p, hsa-miR-4633-3p, hsa-miR-4635, hsa-miR-4638-5p, hsa-miR-4639-3p, hsa-miR-4639-5p, hsa-miR-4640-3p, hsa-miR-4643, hsa-miR-4644, hsa-miR-4645-3p, hsa-miR-4645-5p, hsa-miR-4646-3p, hsa-miR-4646-5p, hsa-miR-4647, hsa-miR-4649-3p, hsa-miR-4649-5p, hsa-miR-4650-3p, hsa-miR-4650-5p, hsa-miR-4651, hsa-miR-4652-3p, hsa-miR-4652-5p, hsa-miR-4653-3p,
hsa-miR-4656, hsa-miR-4657, hsa-miR-4658, hsa-miR-4659a-3p, hsa-miR-4659a-5p, hsa-miR-4659b-3p, hsa-miR-4659b-5p, hsa-miR-466, hsa-miR-4660, hsa-miR-4661-5p, hsa-miR-4662a-3p, hsa-miR-4662a-5p, hsa-miR-4662b, hsa-miR-4663, hsa-miR-4664-5p, hsa-miR-4666a-3p, hsa-miR-4666a-5p, hsa-miR-4667-3p, hsa-miR-4667-5p, hsa-miR-4668-3p, hsa-miR-4668-5p, hsa-miR-4670-3p, hsa-miR-4671-3p, hsa-miR-4672, hsa-miR-4673,
hsa-miR-4675, hsa-miR-4676-3p, hsa-miR-4676-5p, hsa-miR-4677-3p, hsa-miR-4677-5p, hsa-miR-4678, hsa-miR-4679, hsa-miR-4680-3p, hsa-miR-4680-5p, hsa-miR-4683, hsa-miR-4684-5p, hsa-miR-4685-3p, hsa-miR-4687-5p, hsa-miR-4688, hsa-miR-4689, hsa-miR-4690-5p, hsa-miR-4691-3p, hsa-miR-4691-5p, hsa-miR-4692, hsa-miR-4693-3p, hsa-miR-4694-3p, hsa-miR-4695-5p, hsa-miR-4696, hsa-miR-4697-3p, hsa-miR-4697-5p,
hsa-miR-4698, hsa-miR-4700-3p, hsa-miR-4700-5p, hsa-miR-4701-3p, hsa-miR-4701-5p, hsa-miR-4703-3p, hsa-miR-4703-5p, hsa-miR-4705, hsa-miR-4708-3p, hsa-miR-4708-5p, hsa-miR-4709-3p, hsa-miR-4709-5p, hsa-miR-4710, hsa-miR-4711-3p, hsa-miR-4712-3p, hsa-miR-4713-3p, hsa-miR-4713-5p, hsa-miR-4714-3p, hsa-miR-4715-3p, hsa-miR-4716-3p, hsa-miR-4716-5p, hsa-miR-4717-3p, hsa-miR-4717-5p, hsa-miR-4718, hsa-miR-4720-3p
